Organism: Schizosaccharomyces pombe
Source: Gene Ontology annotations
Aspect: biological process
Evidence codes: EXP inferred from experiment; IMP mutant phenotype; TAS traceable author statement

Genes annotated directly (10):
- acp1 (F-actin-capping protein alpha subunit): involved in, IMP PMID:31495586
- acp2 (F-actin-capping protein beta subunit acp2): involved in, IMP PMID:28410370; IMP PMID:31495586
- cdc8 (tropomyosin): involved in, TAS PMID:35148940
- fus1 (formin Fus1): involved in, IMP PMID:25825517; IMP PMID:34382996
- myo51 (myosin type V): involved in, EXP PMID:25825517; EXP PMID:28410370
- myo52 (myosin type V): involved in, IMP PMID:25825517
- rng8 (protein Rng8): involved in, IMP PMID:28410370
- rng9 (protein Rng9): involved in, IMP PMID:28410370
- slm1 (cytoskeletal signaling protein): involved in, IMP PMID:28410370
- twf1 (twinfilin): involved in, IMP PMID:28410370

GO term: mating projection actin fusion focus assembly
The aggregation, arrangement and bonding together of a set of components to form an actin fusion focus.
Identifier: GO:1904600
Synonyms: actin fusion focus formation
Parent terms: is a actin cytoskeleton organization; part of cytogamy
